behcet's disease
Homo sapiens, Harmonizome dataset GAD Gene-Disease Associations

A vasculitis that is characterized by an autoimmune mediated inflammation of the blood vessels throughout the body leading to ulcerations on the mouth and sometimes the genitals, notorious for causing hypopyon uveitis. (Human Disease Ontology, DOID_13241)

Set type: disease
Association: gene-disease associations curated from genetic association studies
Measurement: genetic association by data aggregation from genome-wide association and other genetic association studies

Genes (22):
- SOD2 (superoxide dismutase 2)
- F2 (coagulation factor II, thrombin)
- HLA-C (major histocompatibility complex, class I, C)
- ITGA2 (integrin subunit alpha 2)
- IL1A (interleukin 1 alpha)
- CXCR2 (C-X-C motif chemokine receptor 2)
- HLA-A (major histocompatibility complex, class I, A)
- CCL2 (C-C motif chemokine ligand 2)
- MICA (MHC class I polypeptide-related sequence A)
- F5 (coagulation factor V)
- MBL2 (mannose binding lectin 2)
- MICB (MHC class I polypeptide-related sequence B)
- NOS3 (nitric oxide synthase 3)
- TAP2 (transporter 2, ATP binding cassette subfamily B member)
- HLA-B (major histocompatibility complex, class I, B)
- ACE (angiotensin I converting enzyme)
- MEFV (MEFV innate immunity regulator, pyrin)
- CTLA4 (cytotoxic T-lymphocyte associated protein 4)
- TNF (tumor necrosis factor)
- VEGFA (vascular endothelial growth factor A)
- TAP1 (transporter 1, ATP binding cassette subfamily B member)
- CYP1A1 (cytochrome P450 family 1 subfamily A member 1)
